GO term: tRNA-specific adenosine-34 deaminase activity
Species: Escherichia coli K-12
Database: Gene Ontology annotations
Description: Catalysis of the reaction: adenosine34 in tRNA + H2O + H+ = inosine34 in tRNA + NH4+.
Identifier: GO:0052717
Synonyms: tRNA(Ala)-A34 deaminase activity
Parent terms: is a tRNA-specific adenosine deaminase activity
Aspect: molecular function
Evidence codes: IBA biological aspect of ancestor; IDA direct assay; IEA electronic annotation

Genes annotated directly (1):
- tadA (tRNA adenosine(34) deaminase): enables, IDA PMID:16700551; IEA; IBA
